HP_MYELOFIBROSIS
Homo sapiens, MSigDB 2026.2.Hs, Human Phenotype Ontology

Myelofibrosis. Replacement of bone marrow by fibrous tissue. [https://orcid.org/0000-0002-0736-9199]

Exact source: HP:0011974

Members (17):
- NBEAL2 (neurobeachin like 2)
- SHOC2 (SHOC2 leucine rich repeat scaffold protein)
- COPZ1 (coat protein complex I subunit zeta 1)
- SH2B3 (SH2B adaptor protein 3)
- RBSN (rabenosyn, RAB effector)
- MPIG6B (megakaryocyte and platelet inhibitory receptor G6b)
- SRC (SRC proto-oncogene, non-receptor tyrosine kinase)
- TBXAS1 (thromboxane A synthase 1)
- TLR8 (toll like receptor 8)
- GFI1B (growth factor independent 1B transcriptional repressor)
- TP53 (tumor protein p53)
- TET2 (tet methylcytosine dioxygenase 2)
- SLCO2A1 (solute carrier organic anion transporter family member 2A1)
- CALR (calreticulin)
- JAK2 (Janus kinase 2)
- MPL (MPL proto-oncogene, thrombopoietin receptor)
- HPGD (15-hydroxyprostaglandin dehydrogenase)
